nitric oxide biosynthetic process
Homo sapiens, Gene Ontology annotations

The chemical reactions and pathways resulting in the formation of nitric oxide, nitrogen monoxide (NO), a colorless gas only slightly soluble in water.

Identifier: GO:0006809
Synonyms: nitric oxide anabolism; nitric oxide biosynthesis; nitric oxide formation; nitric oxide synthesis
Parent terms: is a biosynthetic process; is a nitric oxide metabolic process
Aspect: biological process
Evidence codes: IBA biological aspect of ancestor; IDA direct assay; IEA electronic annotation; ISS sequence or structural similarity; NAS non-traceable author statement; TAS traceable author statement

Genes annotated directly (16):
- GCH1 (GTP cyclohydrolase 1): involved in, NAS PMID:9445252
- AKT1 (AKT serine/threonine kinase 1): involved in, TAS PMID:10376602
- ARG2 (arginase 2): involved in, TAS PMID:8898077
- NOS2 (nitric oxide synthase 2): involved in, IDA PMID:7504305; IDA PMID:7682706; IEA; IBA
- NOS1AP (nitric oxide synthase 1 adaptor protein): involved in, ISS (occurs in regular ventricular cardiac myocyte) PMID:18337493
- NOS3 (nitric oxide synthase 3): involved in, IDA PMID:1378832; IDA PMID:7488039; IEA; IBA
- CYP1B1 (cytochrome P450 family 1 subfamily B member 1): involved in, ISS; IEA
- POR (cytochrome p450 oxidoreductase): involved in, IBA
- CYB5R3 (cytochrome b5 reductase 3): involved in, IDA PMID:24500710
- NQO1 (NAD(P)H quinone dehydrogenase 1): involved in, TAS PMID:9579781
- SLC7A6 (solute carrier family 7 member 6): involved in, ISS
- CYB5B (cytochrome b5 type B): involved in, IDA PMID:24500710
- NOS1 (nitric oxide synthase 1): involved in, IEA; IBA; ISS PMID:7545544
- MTARC2 (mitochondrial amidoxime reducing component 2): involved in, IDA PMID:24500710
- SPR (sepiapterin reductase): involved in, IDA PMID:15197144
- MTARC1 (mitochondrial amidoxime reducing component 1): involved in, IDA PMID:24500710
